Organism: Saccharomyces cerevisiae S288C
Source: Alliance of Genome Resources disease annotations
Evidence codes: IEA electronic annotation

Associated genes (2):
- GDH1 (glutamate dehydrogenase (NADP(+)) GDH1): implicated via orthology, IEA based on GLUD1 (Hsa)
- GDH3 (glutamate dehydrogenase (NADP(+)) GDH3): implicated via orthology, IEA based on GLUD1 (Hsa)

Disease: familial hyperinsulinemic hypoglycemia 6
A hyperinsulinemic hypoglycemia characterized by autosomal dominant inheritance of excessive insulin secretion, asymptomatic hyperammonemia and episodes of hypoglycemia induced by fasting or protein rich meals that has material basis in mutation in the GLUD1 gene on chromosome 10q23.3.
Identifier: DOID:0070217
Synonyms: GLUD1-RELATED CONDITION; HHF6; HI/HA syndrome; hyperinsulinism-hyperammonemia syndrome
Parent terms: is a autosomal dominant disease; is a hyperinsulinemic hypoglycemia
